# Skin (part 4 of 6)

Organism: Homo sapiens
Source: Enrichr library Jensen TISSUES
Set type: genes or proteins expressed in a tissue or cell type
Resource: http://tissues.jensenlab.org/

Genes, continued:
MLH3, MLIP, MLKL, MLLT1, MLLT10, MLLT11, MLLT3, MLLT6, MLPH, MLST8, MLX, MLXIP, MLXIPL, MLYCD, MMAA, MMAB, MMACHC, MMADHC, MMD, MME, MMEL1, MMGT1, MMP1, MMP10, MMP11,
MMP14, MMP15, MMP16, MMP17, MMP19, MMP2, MMP23B, MMP24, MMP25, MMP26, MMP27, MMP28, MMP3, MMP7, MMP8, MMP9, MMRN1, MMRN2, MMS19, MMS22L, MMUT, MN1, MNAT1, MND1, MNDA,
MNMIP1, MNS1, MNT, MOAP1, MOB1A, MOB1B, MOB2, MOB3A, MOB3B, MOB3C, MOB4, MOBP, MOCOS, MOCS1, MOCS2, MOCS3, MOGAT1, MOGAT2, MOGAT3, MOGS, MOK, MON1A, MON1B, MON2, MORC1,
MORC2, MORC3, MORC4, MORF4L1, MORF4L2, MORN1, MORN2, MORN3, MORN4, MORN5, MOS, MOSPD1, MOSPD2, MOSPD3, MOV10, MOV10L1, MOXD1, MPC1, MPC2, MPDU1, MPDZ, MPEG1, MPG, MPHOSPH10, MPHOSPH6,
MPHOSPH8, MPHOSPH9, MPI, MPLKIP, MPND, MPO, MPP1, MPP3, MPP7, MPPE1, MPPED1, MPRIP, MPST, MPV17, MPV17L, MPV17L2, MPZ, MPZL1, MPZL2, MPZL3, MR1, MRAP, MRAP2, MRAS, MRC2,
MRE11, MREG, MRFAP1, MRFAP1L1, MRGBP, MRGPRD, MRGPRE, MRGPRF, MRI1, MRM1, MRM2, MRM3, MRNIP, MROH1, MROH2A, MROH2B, MROH6, MROH9, MRPL1, MRPL10, MRPL11, MRPL12, MRPL13, MRPL14, MRPL15,
MRPL16, MRPL17, MRPL18, MRPL19, MRPL2, MRPL20, MRPL21, MRPL22, MRPL23, MRPL24, MRPL27, MRPL28, MRPL3, MRPL32, MRPL33, MRPL34, MRPL35, MRPL36, MRPL37, MRPL38, MRPL39, MRPL4, MRPL40, MRPL41, MRPL42,
MRPL43, MRPL44, MRPL45, MRPL47, MRPL48, MRPL49, MRPL50, MRPL51, MRPL52, MRPL53, MRPL54, MRPL55, MRPL57, MRPL58, MRPL9, MRPS10, MRPS11, MRPS12, MRPS14, MRPS15, MRPS16, MRPS17, MRPS18A, MRPS18B, MRPS18C,
MRPS2, MRPS21, MRPS22, MRPS23, MRPS24, MRPS25, MRPS26, MRPS27, MRPS28, MRPS30, MRPS31, MRPS33, MRPS34, MRPS35, MRPS5, MRPS6, MRPS7, MRPS9, MRRF, MRS2, MRTFA, MRTFB, MRTO4, MS4A14, MS4A18,
MS4A2, MS4A3, MS4A4E, MS4A5, MS4A6A, MS4A7, MS4A8, MSANTD2, MSANTD3-TMEFF1, MSANTD4, MSC, MSH2, MSH3, MSH4, MSH5, MSH6, MSI1, MSI2, MSL1, MSL2, MSL3, MSLN, MSMB, MSMO1, MSMP,
MSN, MSR1, MSRA, MSRB1, MSRB2, MSRB3, MSS51, MST1, MST1R, MSTN, MSTO1, MSX1, MSX2, MT-ATP6, MT-ATP8, MT-CO1, MT-CO2, MT-CO3, MT-CYB, MT-ND1, MT-ND2, MT-ND3, MT-ND4, MT-ND4L, MT-ND5,
MT-ND6, MT1A, MT1E, MT1F, MT1G, MT1H, MT1M, MT1X, MT2A, MT3, MT4, MTA1, MTA2, MTA3, MTAP, MTARC1, MTARC2, MTBP, MTCH1, MTCH2, MTCL1, MTCL2, MTCL3, MTCP1, MTDH,
MTERF1, MTERF2, MTERF3, MTERF4, MTF1, MTF2, MTFMT, MTFP1, MTFR1, MTFR1L, MTFR2, MTG1, MTG2, MTHFD1, MTHFD1L, MTHFD2, MTHFD2L, MTHFR, MTHFS, MTHFSD, MTIF2, MTIF3, MTM1, MTMR1, MTMR10,
MTMR11, MTMR12, MTMR14, MTMR2, MTMR3, MTMR4, MTMR6, MTMR8, MTMR9, MTNAP1, MTO1, MTOR, MTPAP, MTPN, MTR, MTRES1, MTREX, MTRF1, MTRF1L, MTRFR, MTRR, MTSS1, MTSS2, MTURN, MTUS1,
MTUS2, MTX1, MTX2, MTX3, MUC1, MUC15, MUC19, MUC20, MUC21, MUC3A, MUC4, MUCL1, MUL1, MUM1, MUS81, MUSTN1, MUTYH, MVB12A, MVB12B, MVD, MVK, MVP, MX1, MX2, MXD1,
MXD3, MXD4, MXI1, MXRA5, MXRA7, MXRA8, MYADM, MYADML2, MYB, MYBBP1A, MYBL2, MYBPC1, MYBPC2, MYBPC3, MYC, MYCBP, MYCBP2, MYCBPAP, MYCL, MYCT1, MYD88, MYDGF, MYEF2, MYEOV, MYF5,
MYG1, MYH10, MYH11, MYH14, MYH15, MYH3, MYH7B, MYH9, MYL10, MYL12A, MYL12B, MYL4, MYL5, MYL6, MYL6B, MYL9, MYLIP, MYLK, MYLK2, MYLK3, MYMK, MYNN, MYO10, MYO15A, MYO18A,
MYO18B, MYO19, MYO1A, MYO1B, MYO1C, MYO1D, MYO1E, MYO1F, MYO1G, MYO1H, MYO3B, MYO5A, MYO5B, MYO5C, MYO6, MYO7A, MYO7B, MYO9A, MYO9B, MYOCD, MYOD1, MYOF, MYOG, MYOM2, MYOM3,
MYORG, MYOT, MYOZ1, MYOZ2, MYOZ3, MYPN, MYPOP, MYRF, MYSM1, MZF1, MZT1, MZT2A, MZT2B, N4BP1, N4BP2, N4BP2L1, N4BP2L2, N4BP3, NAA10, NAA11, NAA15, NAA16, NAA20, NAA25, NAA30,
NAA35, NAA38, NAA40, NAA50, NAA60, NAA80, NAAA, NAALAD2, NAALADL1, NAALADL2, NAB1, NAB2, NABP1, NABP2, NACA, NACC1, NACC2, NADK, NADK2, NADSYN1, NAE1, NAF1, NAGA, NAGK, NAGLU,
NAGPA, NAIF1, NAIP, NALCN, NALF1, NAMPT, NAMPTP1, NANOS1, NANOS3, NANP, NANS, NAP1L1, NAP1L2, NAP1L3, NAP1L4, NAP1L5, NAPA, NAPB, NAPEPLD, NAPG, NAPRT, NAPSA, NARF, NARS1, NARS2,
NASP, NAT1, NAT10, NAT14, NAT16, NAT2, NAT8, NAT9, NATD1, NAV1, NAV2, NAV3, NAXD, NAXE, NBAS, NBEA, NBEAL1, NBEAL2, NBL1, NBN, NBPF11, NBPF12, NBPF14, NBPF15, NBPF20,
NBPF3, NBPF4, NBPF6, NBR1, NCALD, NCAM1, NCAM2, NCAN, NCAPD2, NCAPD3, NCAPG, NCAPG2, NCAPH, NCAPH2, NCBP1, NCBP2, NCBP3, NCCRP1, NCDN, NCEH1, NCF2, NCF4, NCK1, NCK2, NCKAP1,
NCKAP1L, NCKAP5, NCKAP5L, NCKIPSD, NCLN, NCOA1, NCOA2, NCOA3, NCOA4, NCOA5, NCOA6, NCOA7, NCOR1, NCOR2, NCR3LG1, NCS1, NCSTN, NDC1, NDC80, NDE1, NDEL1, NDFIP1, NDFIP2, NDN, NDOR1,
NDRG1, NDRG2, NDRG3, NDRG4, NDST1, NDST2, NDUFA1, NDUFA10, NDUFA11, NDUFA12, NDUFA13, NDUFA2, NDUFA3, NDUFA5, NDUFA6, NDUFA7, NDUFA8, NDUFA9, NDUFAB1, NDUFAF1, NDUFAF2, NDUFAF3, NDUFAF4, NDUFAF5, NDUFAF6,
NDUFAF7, NDUFAF8, NDUFB1, NDUFB10, NDUFB11, NDUFB2, NDUFB3, NDUFB4, NDUFB5, NDUFB6, NDUFB7, NDUFB8, NDUFB9, NDUFC1, NDUFC2, NDUFS1, NDUFS2, NDUFS3, NDUFS4, NDUFS5, NDUFS6, NDUFS7, NDUFS8, NDUFV1, NDUFV2,
NDUFV3, NEB, NEBL, NECAB1, NECAB2, NECAB3, NECAP1, NECAP2, NECTIN1, NECTIN2, NECTIN3, NECTIN4, NEDD1, NEDD4, NEDD4L, NEDD8, NEDD9, NEFH, NEFM, NEGR1, NEIL1, NEIL2, NEIL3, NEK1, NEK10,
NEK11, NEK2, NEK3, NEK4, NEK5, NEK6, NEK7, NEK8, NEK9, NELFA, NELFB, NELFCD, NELFE, NELL2, NEMF, NEMP1, NEMP2, NENF, NEO1, NES, NET1, NETO2, NEU1, NEU3, NEU4,
NEURL1, NEURL1B, NEURL2, NEURL4, NEUROD1, NEUROG2, NEUROG3, NF1, NF2, NFAM1, NFASC, NFAT5, NFATC1, NFATC2, NFATC2IP, NFATC3, NFATC4, NFE2, NFE2L1, NFE2L2, NFE2L3, NFIA, NFIB, NFIC, NFIL3,
NFIX, NFKB1, NFKB2, NFKBIA, NFKBIB, NFKBID, NFKBIE, NFKBIZ, NFRKB, NFS1, NFU1, NFX1, NFXL1, NFYA, NFYB, NFYC, NGB, NGDN, NGEF, NGFR, NGLY1, NGRN, NHEJ1, NHERF1, NHERF2,
NHERF4, NHLH1, NHLH2, NHLRC1, NHLRC2, NHLRC3, NHP2, NHS, NHSL1, NHSL2, NHSL3, NIBAN1, NIBAN2, NICN1, NID1, NID2, NIF3L1, NIFK, NIN, NINJ1, NINJ2, NINL, NIP7, NIPA1, NIPA2,
NIPAL1, NIPAL2, NIPAL3, NIPAL4, NIPBL, NIPSNAP1, NIPSNAP2, NIPSNAP3A, NIPSNAP3B, NISCH, NIT1, NIT2, NKAIN1, NKAIN2, NKAIN4, NKAP, NKAPD1, NKD1, NKD2, NKG7, NKIRAS1, NKIRAS2, NKPD1, NKRF, NKTR,
NKX1-1, NKX2-2, NKX2-8, NKX3-2, NKX6-3, NLE1, NLGN1, NLGN2, NLGN3, NLK, NLN, NLRC5, NLRP1, NLRP10, NLRP11, NLRP13, NLRP14, NLRP2, NLRP3, NLRP5, NLRP7, NLRP8, NLRX1, NMB, NMD3,
NME1, NME1-NME2, NME3, NME4, NME6, NME7, NME8, NME9, NMI, NMNAT1, NMNAT2, NMNAT3, NMRAL1, NMRK1, NMS, NMT1, NMT2, NMU, NMUR1, NNAT, NNMT, NNT, NOA1, NOAZFP, NOB1,
NOBOX, NOC2L, NOC3L, NOC4L, NOCT, NOD1, NOD2, NODAL, NOG, NOL10, NOL11, NOL3, NOL4, NOL4L, NOL6, NOL7, NOL8, NOL9, NOLC1, NOM1, NOMO1, NOMO2, NOMO3, NONO, NOP10,
NOP14, NOP16, NOP2, NOP53, NOP56, NOP58, NOP9, NOPCHAP1, NOS1, NOS2, NOS3, NOSIP, NOSTRIN, NOTCH1, NOTCH2, NOTCH2NLA, NOTCH3, NOTCH4, NOVA2, NOX1, NOX4, NOXA1, NPAP1, NPAS1, NPAS2,
NPAT, NPB, NPC1, NPC2, NPDC1, NPEPL1, NPEPPS, NPFF, NPFFR1, NPFFR2, NPHP1, NPHP3, NPHP4, NPHS2, NPIPA1, NPIPA3, NPIPB3, NPIPB7, NPL, NPLOC4, NPM1, NPM2, NPM3, NPNT, NPPA,
NPPC, NPR1, NPR2, NPR3, NPRL2, NPRL3, NPS, NPTN, NPTX1, NPTX2, NPY, NPY1R, NPY2R, NPY4R, NPY5R, NQO1, NQO2, NR1D1, NR1D2, NR1H2, NR1H3, NR1H4, NR1I3, NR2C1, NR2C2,
NR2C2AP, NR2F1, NR2F2, NR2F6, NR3C1, NR3C2, NR4A1, NR4A2, NR4A3, NR5A2, NRAP, NRARP, NRAS, NRBF2, NRBP1, NRBP2, NRCAM, NRDC, NRDE2, NREP, NRF1, NRG1, NRG2, NRG4, NRIP1,
NRIP3, NRK, NRN1, NRN1L, NRP1, NRP2, NRROS, NRSN1, NRSN2, NRXN3, NSA2, NSD1, NSD2, NSD3, NSDHL, NSF, NSFL1C, NSG1, NSL1, NSMAF, NSMCE1, NSMCE2, NSMCE3, NSMCE4A, NSMF,
NSRP1, NSUN2, NSUN3, NSUN4, NSUN5, NSUN6, NSUN7, NT5C, NT5C1A, NT5C1B, NT5C2, NT5C3A, NT5C3B, NT5DC1, NT5DC2, NT5DC3, NT5DC4, NT5E, NT5M, NTAN1, NTAQ1, NTF3, NTF4, NTHL1, NTMT1,
NTN1, NTN3, NTN4, NTNG1, NTPCR, NTRK1, NTRK2, NUAK1, NUAK2, NUB1, NUBP1, NUBP2, NUBPL, NUCB1, NUCB2, NUCKS1, NUCLEOLIN, NUDC, NUDCD1, NUDCD2, NUDCD3, NUDT1, NUDT12, NUDT13, NUDT14,
NUDT15, NUDT16, NUDT16L1, NUDT17, NUDT18, NUDT19, NUDT2, NUDT21, NUDT22, NUDT4, NUDT5, NUDT6, NUDT7, NUDT8, NUDT9, NUF2, NUFIP1, NUFIP2, NUMA1, NUMB, NUMBL, NUP107, NUP133, NUP153, NUP155,
NUP160, NUP188, NUP205, NUP210, NUP210L, NUP214, NUP35, NUP37, NUP42, NUP43, NUP50, NUP54, NUP58, NUP62, NUP85, NUP88, NUP93, NUP98, NUPR1, NUS1, NUSAP1, NUTF2, NUTM1, NUTM2D, NUTM2F,
NVL, NWD1, NWD2, NXF1, NXF3, NXF5, NXN, NXNL2, NXPE1, NXPE2, NXPE3, NXPH1, NXPH3, NXPH4, NXT1, NXT2, NYAP1, NYAP2, NYNRIN, OAF, OARD1, OAS1, OAS2, OAS3, OASL,
OAT, OAZ1, OAZ2, OAZ3, OBI1, OBP2A, OBSCN, OBSCN-AS1, OBSL1, OCA2, OCEL1, OCIAD1, OCIAD2, OCLN, OCM, OCM2, OCRL, OCSTAMP, ODAD1, ODC1, ODF2, ODF2L, ODR4, OFCC1, OFD1,
OGA, OGDH, OGFOD1, OGFOD2, OGFOD3, OGFR, OGFRL1, OGG1, OGN, OGT, OIP5, OIT3, OLA1, OLAH, OLFM1, OLFM2, OLFML1, OLFML2A, OLFML2B, OLFML3, OLIG2, OLIG3, OLR1, OMA1, OMD,
OOSP1, OPA1, OPA3, OPALIN, OPCML, OPHN1, OPN3, OPRK1, OPTC, OPTN, OR10A5, OR10AD1, OR10D3, OR10G7, OR10J3, OR10Q1, OR10R2, OR10S1, OR10X1, OR14A2, OR14K1, OR1Q1, OR1S1, OR1S2, OR2A4,
OR2A7, OR2B11, OR2C3, OR2D3, OR2K2, OR2M4, OR2T11, OR2W3, OR2Z1, OR4C15, OR4C3, OR4K1, OR4K15, OR4M1, OR4M2, OR4X2, OR51D1, OR51E1, OR51G1, OR51J1, OR51T1, OR52D1, OR52K1, OR56B1, OR5A2,
OR5F1, OR5L1, OR5L2, OR5T1, OR5T2, OR5T3, OR5V1, OR6B1, OR6B2, OR6B3, OR6K3, OR6N2, OR6P1, OR7C2, OR8J3, OR8K1, OR8S1, OR8U3, ORAI1, ORAI2, ORAI3, ORC1, ORC2, ORC3, ORC4,
ORC5, ORC6, ORM1, ORM2, ORMDL1, ORMDL2, ORMDL3, OS9, OSBP, OSBP2, OSBPL10, OSBPL11, OSBPL1A, OSBPL2, OSBPL3, OSBPL5, OSBPL6, OSBPL7, OSBPL8, OSBPL9, OSCAR, OSCP1, OSER1, OSGEP, OSGEPL1,
OSGIN1, OSGIN2, OSM, OSMR, OSR1, OSR2, OSTC, OSTF1, OSTM1, OSTN, OTOA, OTOF, OTOP1, OTOP2, OTOP3, OTOR, OTP, OTUB1, OTUB2, OTUD1, OTUD3, OTUD4, OTUD5, OTUD6A, OTUD6B,
OTUD7A, OTUD7B, OTULIN, OTULINL, OTX1, OTX2, OVCH1, OVGP1, OVOL1, OVOL2, OVOL3, OXA1L, OXCT1, OXCT2, OXER1, OXLD1, OXNAD1, OXR1, OXSM, OXSR1, OXTR, P2RX1, P2RX2, P2RX4, P2RX5,
P2RX6, P2RX7, P2RY1, P2RY10, P2RY11, P2RY13, P2RY14, P2RY2, P2RY6, P3H1, P3H2, P3H4, P4HA1, P4HA2, P4HA3, P4HB, P4HTM, PA2G4, PAAF1, PABIR1, PABIR2, PABIR3, PABPC1, PABPC1L, PABPC1L2A,
PABPC3, PABPC4, PABPC5, PABPN1, PABPN1L, PACC1, PACRG, PACRGL, PACS1, PACS2, PACSIN1, PACSIN2, PACSIN3, PADI1, PADI3, PADI4, PAF1, PAFAH1B1, PAFAH1B2, PAFAH1B3, PAFAH2, PAG1, PAGE2, PAGE2B, PAGE3,
PAGE5, PAGR1, PAICS, PAIP1, PAIP2, PAIP2B, PAK1, PAK1IP1, PAK2, PAK4, PAK5, PAK6, PALB2, PALD1, PALLD, PALM, PALM2AKAP2, PALM3, PALMD, PALS1, PALS2, PAM, PAM16, PAMR1, PAN2,
PAN3, PANK1, PANK2, PANK3, PANK4, PANX1, PAOX, PAPLN, PAPOLA, PAPOLB, PAPOLG, PAPSS1, PAPSS2, PAQR3, PAQR4, PAQR5, PAQR6, PAQR7, PAQR8, PAQR9, PARD3, PARD3B, PARD6A, PARD6B, PARD6G,
PARK7, PARL, PARM1, PARN, PARP1, PARP10, PARP11, PARP12, PARP14, PARP16, PARP2, PARP3, PARP4, PARP6, PARP8, PARP9, PARPBP, PARS2, PARVA, PARVB, PARVG, PASD1, PASK, PATJ, PATL1,
PATL2, PATZ1, PAWR, PAX3, PAX4, PAX6, PAX8, PAX9, PAXBP1, PAXIP1, PAXX, PBDC1, PBK, PBLD, PBRM1, PBX1, PBX2, PBX3, PBX4, PBXIP1, PC, PCARE, PCBD1, PCBD2, PCBP1,
PCBP2, PCBP3, PCBP4, PCCA, PCCB, PCDH1, PCDH10, PCDH11X, PCDH12, PCDH17, PCDH18, PCDH19, PCDH7, PCDH8, PCDHAC2, PCDHB1, PCDHB10, PCDHB11, PCDHB12, PCDHB14, PCDHB15, PCDHB16, PCDHB4, PCDHB7, PCDHB8,
PCDHGC4, PCED1A, PCF11, PCGF1, PCGF2, PCGF3, PCGF5, PCGF6, PCID2, PCIF1, PCK1, PCK2, PCLAF, PCLO, PCM1, PCMT1, PCMTD1, PCMTD2, PCNA, PCNP, PCNT, PCNX1, PCNX2, PCNX3, PCNX4,
PCOLCE, PCOLCE2, PCOTH, PCP2, PCP4, PCSK1, PCSK2, PCSK4, PCSK6, PCSK7, PCTP, PCYOX1, PCYOX1L, PCYT1A, PCYT1B, PCYT2, PDAP1, PDCD10, PDCD11, PDCD1LG2, PDCD2, PDCD2L, PDCD4, PDCD5, PDCD6,
PDCD6IP, PDCD7, PDCL, PDCL2, PDCL3, PDE11A, PDE12, PDE1A, PDE1B, PDE1C, PDE2A, PDE3B, PDE4A, PDE4B, PDE4D, PDE4DIP, PDE5A, PDE6D, PDE7A, PDE7B, PDE8A, PDE8B, PDE9A, PDGFA, PDGFB,
PDGFC, PDGFD, PDGFRA, PDGFRB, PDGFRL, PDHA1, PDHA2, PDHB, PDHX, PDIA2, PDIA3, PDIA4, PDIA5, PDIA6, PDIK1L, PDK1, PDK2, PDK3, PDK4, PDLIM1, PDLIM4, PDLIM5, PDLIM7, PDP1, PDP2,
PDPK1, PDPN, PDPR, PDRG1, PDS5A, PDS5B, PDSS1, PDSS2, PDXDC1, PDXK, PDXP, PDZD11, PDZD2, PDZD4, PDZD8, PDZD9, PDZK1, PDZK1IP1, PDZRN3, PDZRN4, PEA15, PEAK1, PEAK3, PEAR1, PEBP1,
PEBP4, PECR, PEDS1, PEF1, PEG10, PEG3, PELI1, PELI2, PELI3, PELO, PELP1, PEMT, PENK, PEPD, PER1, PER2, PER3, PERM1, PERP, PES1, PET100, PET117, PEX1, PEX10, PEX11A,
PEX11B, PEX11G, PEX12, PEX13, PEX14, PEX16, PEX19, PEX2, PEX26, PEX3, PEX39, PEX5, PEX6, PEX7, PFAS, PFDN1, PFDN2, PFDN4, PFDN5, PFDN6, PFKFB2, PFKFB3, PFKFB4, PFKL, PFKM,
PFKP, PFN1, PFN2, PFN3, PFN4, PGA3, PGAM1, PGAM2, PGAM4, PGAP1, PGAP2, PGAP3, PGAP4, PGAP6, PGBD1, PGBD2, PGBD3, PGBD4, PGC, PGCKA1, PGD, PGF, PGGHG, PGGT1B, PGK1,
PGLS, PGLYRP2, PGLYRP3, PGLYRP4, PGM1, PGM2, PGM2L1, PGM3, PGM5, PGP, PGPEP1, PGPEP1L, PGR, PGRMC1, PGRMC2, PGS1, PHACTR1, PHACTR2, PHACTR3, PHACTR4, PHAF1, PHAX, PHB1, PHB2, PHC1,
PHC2, PHC3, PHETA1, PHETA2, PHEX, PHF1, PHF10, PHF11, PHF12, PHF13, PHF14, PHF19, PHF2, PHF20, PHF20L1, PHF21A, PHF23, PHF3, PHF5A, PHF6, PHF7, PHF8, PHGDH, PHIP, PHKA1,
PHKA2, PHKB, PHKG1, PHKG2, PHLDA1, PHLDA3, PHLDB1, PHLDB2, PHLDB3, PHLPP1, PHLPP2, PHOSPHO2, PHPT1, PHRF1, PHTF1, PHTF2, PHYH, PHYHD1, PHYHIP, PHYKPL, PI16, PI3, PI4K2B, PI4KA, PI4KB,
PIANP, PIAS1, PIAS2, PIAS3, PIAS4, PIBF1, PICALM, PICK1, PID1, PIDD1, PIERCE1, PIEZO1, PIF1, PIGA, PIGB, PIGC, PIGF, PIGG, PIGH, PIGK, PIGL, PIGM, PIGN, PIGO, PIGP,
PIGQ, PIGR, PIGS, PIGT, PIGU, PIGV, PIGW, PIGX, PIGZ, PIH1D1, PIH1D2, PIK3C2A, PIK3C2B, PIK3C2G, PIK3C3, PIK3CA, PIK3CB, PIK3CD, PIK3CD-AS1, PIK3IP1, PIK3R1, PIK3R2, PIK3R3, PIK3R4, PIK3R5,
PIKFYVE, PILRA, PILRB, PIM1, PIM2, PIM3, PIMREG, PIN1, PIN4, PINK1, PIP, PIP4K2A, PIP4K2B, PIP4K2C, PIP4P1, PIP4P2, PIP5K1A, PIP5K1C, PIP5KL1, PIPOX, PIR, PISD, PITHD1, PITPNA, PITPNB,
PITPNC1, PITPNM1, PITPNM2, PITPNM3, PITRM1, PITX1, PITX2, PITX3, PIWIL1, PIWIL3, PIWIL4, PJA1, PJA2, PJVK, PKD1, PKD1L1, PKD1L1-AS1, PKD2, PKD2L1, PKD2L2, PKDCC, PKHD1L1, PKIA, PKIB, PKIG,
PKLR, PKM, PKMYT1, PKN1, PKN2, PKN3, PKNOX1, PKNOX2, PKP1, PKP2, PKP3, PKP4, PLA1A, PLA2G10, PLA2G12A, PLA2G12B, PLA2G15, PLA2G1B, PLA2G2A, PLA2G2C, PLA2G2F, PLA2G3, PLA2G4A, PLA2G4C, PLA2G4D,
PLA2G4E, PLA2G4F, PLA2G5, PLA2G6, PLA2G7, PLA2R1, PLAA, PLAAT1, PLAAT2, PLAAT3, PLAAT4, PLAAT5, PLAC9, PLAGL1, PLAGL2, PLAT, PLAU, PLAUR, PLB1, PLBD1, PLBD2, PLCB1, PLCB2, PLCB3, PLCB4,
PLCD1, PLCD3, PLCD4, PLCE1, PLCG1, PLCG2, PLCH1, PLCH2, PLCL1, PLCL2, PLCXD1, PLCXD2, PLD1, PLD2, PLD3, PLD4, PLD5, PLD6, PLEC, PLEK, PLEK2, PLEKHA1, PLEKHA2, PLEKHA3, PLEKHA4,
PLEKHA5, PLEKHA6, PLEKHA7, PLEKHA8, PLEKHB1, PLEKHB2, PLEKHD1, PLEKHF1, PLEKHF2, PLEKHG1, PLEKHG2, PLEKHG3, PLEKHG4, PLEKHG5, PLEKHG6, PLEKHG7, PLEKHH1, PLEKHH2, PLEKHH3, PLEKHJ1, PLEKHM2, PLEKHM3, PLEKHN1, PLEKHO1, PLEKHO2,
PLEKHS1, PLET1, PLG, PLGLB1, PLGRKT, PLIN2, PLIN3, PLIN5, PLK1, PLK2, PLK3, PLK4, PLK5, PLLP, PLOD1, PLOD2, PLOD3, PLP1, PLP2, PLPBP, PLPP1, PLPP2, PLPP3, PLPP4, PLPP5,
PLPP6, PLPP7, PLPPR2, PLPPR3, PLPPR4, PLPPR5, PLRG1, PLS1, PLS3, PLSCR1, PLSCR3, PLSCR4, PLSCR5, PLTP, PLVAP, PLXDC1, PLXDC2, PLXNA1, PLXNA2, PLXNA3, PLXNA4, PLXNB1, PLXNB2, PLXNB3, PLXNC1,
PLXND1, PM20D1, PM20D2, PMAIP1, PMCH, PMEL, PMEPA1, PMF1, PMFBP1, PML, PMM1, PMM2, PMP2, PMP22, PMPCA, PMPCB, PMS1, PMS2, PMVK, PNCK, PNISR, PNKD, PNKP, PNLDC1, PNLIPRP3,
PNMA1, PNMA3, PNMA5, PNMA6A, PNMA8A, PNMA8B, PNN, PNO1, PNOC, PNP, PNPLA1, PNPLA2, PNPLA3, PNPLA4, PNPLA5, PNPLA6, PNPLA7, PNPLA8, PNPO, PNPT1, PNRC1, PNRC2, POC1A, POC1B, POC5,
PODN, PODNL1, PODXL, PODXL2, POF1B, POFUT1, POFUT2, POFUT3, POFUT4, POGK, POGLUT1, POGLUT2, POGLUT3, POGZ, POLA1, POLA2, POLB, POLD1, POLD2, POLD3, POLD4, POLDIP3, POLE, POLE2, POLE3,
POLE4, POLG, POLH, POLI, POLK, POLL, POLM, POLQ, POLR1A, POLR1B, POLR1C, POLR1D, POLR1E, POLR1F, POLR1G, POLR1H, POLR2A, POLR2B, POLR2C, POLR2D, POLR2E, POLR2F, POLR2G, POLR2H, POLR2I,
POLR2J, POLR2J3, POLR2K, POLR2L, POLR3A, POLR3B, POLR3C, POLR3D, POLR3E, POLR3F, POLR3G, POLR3GL, POLR3H, POLR3K, POLRMT, POM121, POM121C, POM121L12, POM121L2, POM121L7P, POMGNT1, POMGNT2, POMK, POMP, POMT1,
POMT2, POMZP3, PON1, PON2, PON3, POP1, POP4, POP5, POP7, POPDC1, POPDC3, POR, PORCN, POSTN, POT1, POTEB, POTEC, POTEE, POTEF, POTEG, POTEH, POTEI, POTEJ, POU1F1, POU2AF2,
POU2F1, POU2F2, POU2F3, POU3F1, POU3F2, POU3F4, POU4F3, POU6F1, POU6F2, PP13004, PP2D1, PPA1, PPA2, PPARA, PPARD, PPARG, PPARGC1B, PPAT, PPCDC, PPCS, PPDPF, PPDPFL, PPEF1, PPEF2, PPFIA1,
PPFIA2, PPFIA3, PPFIA4, PPFIBP1, PPFIBP2, PPHLN1, PPIA, PPIB, PPIC, PPID, PPIE, PPIF, PPIG, PPIH, PPIL1, PPIL2, PPIL3, PPIL4, PPIP5K1, PPIP5K2, PPL, PPM1A, PPM1B, PPM1D, PPM1E,
PPM1F, PPM1G, PPM1H, PPM1J, PPM1K, PPM1L, PPM1M, PPM1N, PPME1, PPOX, PPP1CA, PPP1CB, PPP1CC, PPP1R10, PPP1R11, PPP1R12A, PPP1R12B, PPP1R12C, PPP1R13B, PPP1R13L, PPP1R14A, PPP1R14B, PPP1R14C, PPP1R14D, PPP1R15A,
PPP1R15B, PPP1R16A, PPP1R16B, PPP1R1B, PPP1R2, PPP1R21, PPP1R26, PPP1R27, PPP1R35, PPP1R36, PPP1R37, PPP1R3B, PPP1R3C, PPP1R3D, PPP1R3E, PPP1R3F, PPP1R3G, PPP1R42, PPP1R7, PPP1R8, PPP1R9A, PPP2CA, PPP2CB, PPP2R1A, PPP2R1B,
PPP2R2A, PPP2R2B, PPP2R2C, PPP2R2D, PPP2R3A, PPP2R3B, PPP2R3C, PPP2R5A, PPP2R5B, PPP2R5C, PPP2R5D, PPP2R5E, PPP3CA, PPP3CB, PPP3CC, PPP3R2, PPP4C, PPP4R1, PPP4R1L, PPP4R2, PPP4R3A, PPP4R3B, PPP5C, PPP6C, PPP6R1,
PPP6R2, PPP6R3, PPRC1, PPT1, PPT2, PPTC7, PPWD1, PPY, PQBP1, PRADC1, PRAF2, PRAG1, PRAM1, PRAME, PRAMEF12, PRAMEF18, PRAMEF19, PRAMEF22, PRAMEF3, PRAMEF7, PRAMEF8, PRC1, PRCC, PRCD, PRCP,
PRDM1, PRDM10, PRDM11, PRDM14, PRDM15, PRDM2, PRDM4, PRDM5, PRDM6, PRDM8, PRDX1, PRDX2, PRDX3, PRDX4, PRDX5, PRDX6, PREB, PRELID1, PRELID2, PRELID3B, PRELP, PREP, PREPL, PREX1, PREX2,
PRH1, PRH2, PRICKLE1, PRICKLE2, PRICKLE3, PRICKLE4, PRIM1, PRIMA1, PRIMPOL, PRKAA1, PRKAB1, PRKAB2, PRKACA, PRKACB, PRKACG, PRKAG1, PRKAG2, PRKAR1A, PRKAR1B, PRKAR2A, PRKAR2B, PRKCA, PRKCB, PRKCD, PRKCE,
PRKCH, PRKCI, PRKCQ, PRKCSH, PRKCZ, PRKD1, PRKD2, PRKD3, PRKDC, PRKG1, PRKG2, PRKN, PRKRA, PRKRIP1, PRKX, PRL, PRLHR, PRLR, PRM1, PRM3, PRMT1, PRMT2, PRMT2IP, PRMT3, PRMT5,
PRMT6, PRMT7, PRMT8, PRMT9, PRNP, PRNT, PROC, PROCA1, PROCR, PRODH, PROKR1, PROKR2, PROM1, PROM2, PRORP, PROS1, PROSER1, PROSER2, PROSER3, PROX1, PROX2, PROZ, PRP4K, PRPF18, PRPF19,
PRPF3, PRPF31, PRPF38A, PRPF38B, PRPF39, PRPF4, PRPF40A, PRPF40B, PRPF6, PRPF8, PRPS1, PRPS2, PRPSAP1, PRPSAP2, PRR11, PRR12, PRR13, PRR14, PRR15L, PRR16, PRR22, PRR25, PRR29, PRR30, PRR33,
PRR4, PRR5L, PRR7, PRR9, PRRC1, PRRC2A, PRRC2B, PRRC2C, PRRG1, PRRG2, PRRG4, PRRT1, PRRT2, PRRT3, PRRT4, PRRX1, PRRX2, PRSS1, PRSS12, PRSS16, PRSS22, PRSS23, PRSS27, PRSS3, PRSS33,
PRSS36, PRSS37, PRSS38, PRSS48, PRSS50, PRSS53, PRSS54, PRSS55, PRSS8, PRTFDC1, PRTG, PRTN3, PRUNE1, PRUNE2, PRX, PRXL2B, PRXL2C, PSAP, PSAPL1, PSAT1, PSCA, PSD, PSD3, PSD4, PSEN1,
PSEN2, PSENEN, PSG1, PSG4, PSG5, PSIP1, PSKH1, PSKH2, PSMA1, PSMA2, PSMA3, PSMA4, PSMA5, PSMA6, PSMA7, PSMA8, PSMB1, PSMB10, PSMB11, PSMB2, PSMB3, PSMB4, PSMB5, PSMB6, PSMB7,
PSMB8, PSMC1, PSMC2, PSMC3, PSMC3IP, PSMC4, PSMC5, PSMC6, PSMD1, PSMD10, PSMD11, PSMD12, PSMD13, PSMD14, PSMD2, PSMD3, PSMD4, PSMD5, PSMD6, PSMD7, PSMD8, PSMD9, PSME1, PSME2, PSME3,
PSME3IP1, PSME4, PSMF1, PSMG1, PSMG2, PSMG3, PSMG4, PSPC1, PSPH, PSRC1, PSTK, PSTPIP1, PSTPIP2, PTAFR, PTAR1, PTBP1, PTBP2, PTBP3, PTCD2, PTCD3, PTCH1, PTCH2, PTCHD1, PTCHD3, PTCHD4,
PTDSS1, PTDSS2, PTEN, PTER, PTF1A, PTGDS, PTGER3, PTGER4, PTGES, PTGES2, PTGES3, PTGES3L-AARSD1, PTGFR, PTGFRN, PTGIS, PTGR1, PTGR2, PTGR3, PTGS1, PTH, PTH1R, PTHLH, PTK2, PTK2B, PTK6,
PTK7, PTMA, PTMS, PTN, PTOV1, PTP4A1, PTP4A2, PTP4A3, PTPA, PTPDC1, PTPMT1, PTPN1, PTPN11, PTPN12, PTPN13, PTPN14, PTPN18, PTPN2, PTPN20, PTPN21, PTPN22, PTPN23, PTPN3, PTPN4, PTPN6,
PTPN7, PTPN9, PTPRA, PTPRB, PTPRC, PTPRCAP, PTPRD, PTPRE, PTPRF, PTPRG, PTPRH, PTPRJ, PTPRK, PTPRM, PTPRN2, PTPRQ, PTPRR, PTPRS, PTPRT, PTPRU, PTPRZ1, PTRH1, PTRH2, PTRHD1, PTS,
PTTG1, PTTG1IP, PTX3, PUDP, PUF60, PUM1, PUM2, PUM3, PURA, PURB, PURG, PUS1, PUS10, PUS3, PUS7, PUS7L, PUSL1, PVR, PVRIG, PWP1, PWP2, PWWP2A, PWWP2B, PWWP3B, PXDC1
